Organism: Homo sapiens
Source: DSigDB
Evidence: approved drug, PubChem bioassay activity

Targets (7):
- CYP1A2 (cytochrome P450 family 1 subfamily A member 2)
- CYP2C19 (cytochrome P450 family 2 subfamily C member 19)
- CYP2C9 (cytochrome P450 family 2 subfamily C member 9)
- CYP2D6 (cytochrome P450 family 2 subfamily D member 6 (gene/pseudogene))
- DIO1 (iodothyronine deiodinase 1)
- ESR1 (estrogen receptor 1): Potency 26.6032 uM
- TPO (thyroid peroxidase)

Compound: propylthiouracil
